Organism: Homo sapiens
Source: Harmonizome dataset Reactome Pathways
Set type: pathway
Association: protein-pathway associations from curated pathways
Measurement: association by literature curation

Genes (54):
- H2AC18 (H2A clustered histone 18)
- H2AC6 (H2A clustered histone 6)
- H4C1 (H4 clustered histone 1)
- NBN (nibrin)
- ATM (ATM serine/threonine kinase)
- RAD51 (RAD51 recombinase)
- H2AZ1 (H2A.Z variant histone 1)
- CDK4 (cyclin dependent kinase 4)
- H2BC14 (H2B clustered histone 14)
- RPA3 (replication protein A3)
- MLH1 (mutL homolog 1)
- BRCA1 (BRCA1 DNA repair associated)
- H3C15 (H3 clustered histone 15)
- H2AB1 (H2A.B variant histone 1)
- H2AC7 (H2A clustered histone 7)
- TEX15 (testis expressed 15, meiosis and synapsis associated)
- MSH5 (mutS homolog 5)
- H3C1 (H3 clustered histone 1)
- H2BC26 (H2B clustered histone 26)
- MND1 (meiotic nuclear divisions 1)
- H2AC4 (H2A clustered histone 4)
- H2BC15 (H2B clustered histone 15)
- H2BC13 (H2B clustered histone 13)
- H2AC20 (H2A clustered histone 20)
- H2BC5 (H2B clustered histone 5)
- BRCA2 (BRCA2 DNA repair associated)
- H2BC12L (H2B clustered histone 12 like)
- SPO11 (SPO11 initiator of meiotic double strand breaks)
- H2BC1 (H2B clustered histone 1)
- H3-3A (H3.3 histone A)
- PRDM9 (PR/SET domain 9)
- BLM (BLM RecQ like helicase)
- H2AX (H2A.X variant histone)
- H2BC9 (H2B clustered histone 9)
- H3-4 (H3.4 histone, cluster member)
- PSMC3IP (PSMC3 interacting protein)
- RPA2 (replication protein A2)
- DMC1 (DNA meiotic recombinase 1)
- RAD50 (RAD50 double strand break repair protein)
- RPA1 (replication protein A1)
- H2BC4 (H2B clustered histone 4)
- MLH3 (mutL homolog 3)
- H2BC17 (H2B clustered histone 17)
- H2BC21 (H2B clustered histone 21)
- H2BC12 (H2B clustered histone 12)
- MRE11 (MRE11 double strand break repair nuclease)
- H2BC3 (H2B clustered histone 3)
- H2BC11 (H2B clustered histone 11)
- H2AC14 (H2A clustered histone 14)
- TOP3A (DNA topoisomerase III alpha)
- RBBP8 (RB binding protein 8, endonuclease)
- MSH4 (mutS homolog 4)
- CDK2 (cyclin dependent kinase 2)
- RAD51C (RAD51 paralog C)

Gene set: Meiotic recombination
Link: http://www.reactome.org/PathwayBrowser/#/R-HSA-912446
